Muscle abnormality related to mitochondrial dysfunction
Homo sapiens, Human Phenotype Ontology gene annotations

Identifier: HP:0003800
Parent terms: is a Abnormal muscle physiology
Child terms with annotated genes: Subsarcolemmal accumulations of abnormally shaped mitochondria (7); Cytochrome C oxidase-negative muscle fibers (43); Mitochondrial myopathy (70); Depletion of mitochondrial DNA in muscle tissue (21)

Genes with this phenotype in their diseases (5):
- MT-TS1 (mitochondrially encoded tRNA serine 1 (UCN)): Mitochondrial DNA-related progressive external ophthalmoplegia (ORPHA:663, very frequent)
- MT-TL1 (mitochondrially encoded tRNA leucine 1 (UUA/G)): Mitochondrial DNA-related progressive external ophthalmoplegia (ORPHA:663, very frequent)
- FARS2 (phenylalanyl-tRNA synthetase 2, mitochondrial): Autosomal recessive spastic paraplegia type 77 (ORPHA:466722, occasional)
- MT-TN (mitochondrially encoded tRNA asparagine): Mitochondrial DNA-related progressive external ophthalmoplegia (ORPHA:663, very frequent)
- MT-TL2 (mitochondrially encoded tRNA leucine 2 (CUN)): Mitochondrial DNA-related progressive external ophthalmoplegia (ORPHA:663, very frequent)

Further genes annotated to more specific terms (106):
- AARS2 (alanyl-tRNA synthetase 2, mitochondrial)
- AGK (acylglycerol kinase)
- ATP5F1A (ATP synthase F1 subunit alpha)
- BRAT1 (BRCA1 associated ATM activator 1)
- CAV3 (caveolin 3)
- COA3 (cytochrome c oxidase assembly factor 3)
- COA8 (cytochrome c oxidase assembly factor 8)
- COX10 (cytochrome c oxidase assembly factor heme A:farnesyltransferase COX10)
- COX15 (cytochrome c oxidase assembly factor COX15)
- COX18 (cytochrome c oxidase assembly factor COX18)
- COX6A2 (cytochrome c oxidase subunit 6A2)
- COX6B1 (cytochrome c oxidase subunit 6B1)
- COXFA4 (cytochrome c oxidase associated subunit FA4)
- DGUOK (deoxyguanosine kinase)
- DNA2 (DNA replication helicase/nuclease 2)
- DNM1L (dynamin 1L)
- ETHE1 (ETHE1 persulfide dioxygenase)
- FASTKD2 (FASTK mitochondrial RNA regulator 2)
- FASTKD5 (FASTK mitochondrial RNA regulator 5)
- FBXL4 (F-box and leucine rich repeat protein 4)
- FDX2 (ferredoxin 2)
- FOXRED1 (FAD dependent oxidoreductase domain containing 1)
- GTPBP3 (GTP binding protein 3, mitochondrial)
- GUK1 (guanylate kinase 1)
- ISCU (iron-sulfur cluster assembly enzyme)
- LIG3 (DNA ligase 3)
- LRPPRC (leucine rich pentatricopeptide repeat containing)
- MGME1 (mitochondrial genome maintenance exonuclease 1)
- MIEF2 (mitochondrial elongation factor 2)
- MPV17 (mitochondrial inner membrane protein MPV17)
- MRPL44 (mitochondrial ribosomal protein L44)
- MSTO1 (misato mitochondrial distribution and morphology regulator 1)
- MT-ATP6 (mitochondrially encoded ATP synthase 6)
- MT-CO1 (mitochondrially encoded cytochrome c oxidase I)
- MT-CO2 (mitochondrially encoded cytochrome c oxidase II)
- MT-CO3 (mitochondrially encoded cytochrome c oxidase III)
- MT-CYB (mitochondrially encoded cytochrome b)
- MT-ND1 (mitochondrially encoded NADH dehydrogenase 1)
- MT-ND2 (mitochondrially encoded NADH dehydrogenase 2)
- MT-ND3 (mitochondrially encoded NADH dehydrogenase 3)
- MT-ND4 (mitochondrially encoded NADH dehydrogenase 4)
- MT-ND5 (mitochondrially encoded NADH dehydrogenase 5)
- MT-ND6 (mitochondrially encoded NADH dehydrogenase 6)
- MT-TC (mitochondrially encoded tRNA cysteine)
- MT-TE (mitochondrially encoded tRNA glutamic acid)
- MT-TF (mitochondrially encoded tRNA phenylalanine)
- MT-TH (mitochondrially encoded tRNA histidine)
- MT-TK (mitochondrially encoded tRNA lysine)
- MT-TQ (mitochondrially encoded tRNA glutamine)
- MT-TS2 (mitochondrially encoded tRNA serine 2 (AGU/C))
- MT-TT (mitochondrially encoded tRNA threonine)
- MT-TV (mitochondrially encoded tRNA valine)
- MT-TW (mitochondrially encoded tRNA tryptophan)
- NDUFA1 (NADH:ubiquinone oxidoreductase subunit A1)
- NDUFA11 (NADH:ubiquinone oxidoreductase subunit A11)
- NDUFA6 (NADH:ubiquinone oxidoreductase subunit A6)
- NDUFA9 (NADH:ubiquinone oxidoreductase subunit A9)
- NDUFAF1 (NADH:ubiquinone oxidoreductase complex assembly factor 1)
- NDUFAF2 (NADH:ubiquinone oxidoreductase complex assembly factor 2)
- NDUFAF3 (NADH:ubiquinone oxidoreductase complex assembly factor 3)
- NDUFAF4 (NADH:ubiquinone oxidoreductase complex assembly factor 4)
- NDUFAF5 (NADH:ubiquinone oxidoreductase complex assembly factor 5)
- NDUFAF8 (NADH:ubiquinone oxidoreductase complex assembly factor 8)
- NDUFB10 (NADH:ubiquinone oxidoreductase subunit B10)
- NDUFB11 (NADH:ubiquinone oxidoreductase subunit B11)
- NDUFB3 (NADH:ubiquinone oxidoreductase subunit B3)
- NDUFB9 (NADH:ubiquinone oxidoreductase subunit B9)
- NDUFS1 (NADH:ubiquinone oxidoreductase core subunit S1)
- NDUFS2 (NADH:ubiquinone oxidoreductase core subunit S2)
- NDUFS3 (NADH:ubiquinone oxidoreductase core subunit S3)
- NDUFS4 (NADH:ubiquinone oxidoreductase subunit S4)
- NDUFS6 (NADH:ubiquinone oxidoreductase subunit S6)
- NDUFS7 (NADH:ubiquinone oxidoreductase core subunit S7)
- NDUFS8 (NADH:ubiquinone oxidoreductase core subunit S8)
- NDUFV1 (NADH:ubiquinone oxidoreductase core subunit V1)
- NDUFV2 (NADH:ubiquinone oxidoreductase core subunit V2)
- NUBPL (NUBP iron-sulfur cluster assembly factor, mitochondrial)
- OPA1 (OPA1 mitochondrial dynamin like GTPase)
- PNPLA8 (patatin like domain 8, phospholipase A2)
- PNPT1 (polyribonucleotide nucleotidyltransferase 1)
- POLG (DNA polymerase gamma, catalytic subunit)
- POLG2 (DNA polymerase gamma 2, accessory subunit)
- PUS1 (pseudouridine synthase 1)
- RFC4 (replication factor C subunit 4)
- RNASEH1 (ribonuclease H1)
- RRM1 (ribonucleotide reductase catalytic subunit M1)
- RRM2B (ribonucleotide reductase regulatory TP53 inducible subunit M2B)
- SCO1 (synthesis of cytochrome C oxidase 1)
- SCO2 (synthesis of cytochrome C oxidase 2)
- SLC25A10 (solute carrier family 25 member 10)
- SLC25A4 (solute carrier family 25 member 4)
- SLC25A42 (solute carrier family 25 member 42)
- SUCLG1 (succinate-CoA ligase GDP/ADP-forming subunit alpha)
- SURF1 (SURF1 cytochrome c oxidase assembly factor)
- TACO1 (translational activator of cytochrome c oxidase I)
- TFAM (transcription factor A, mitochondrial)
- TIMMDC1 (translocase of inner mitochondrial membrane domain containing 1)
- TK2 (thymidine kinase 2)
- TMEM126B (transmembrane protein 126B)
- TOP3A (DNA topoisomerase III alpha)
- TRMT10C (tRNA methyltransferase 10C, mitochondrial RNase P subunit)
- TRMT5 (tRNA methyltransferase 5)
- TRMU (tRNA mitochondrial 2-thiouridylase)
- TWNK (twinkle mtDNA helicase)
- TYMP (thymidine phosphorylase)
- YARS2 (tyrosyl-tRNA synthetase 2)
